Organism: Mus musculus
Source: Enrichr library Allen Brain Atlas
Set type: genes expressed above or below the brain average in a brain structure
Resource: http://www.brain-map.org/

Up-regulated or higher (301):
A1bg, Abhd12b, Adarb1, Adgra1, Adgrg7, Adprhl1, Adra2b, Akr1e1, Amotl1, Anapc7, Ankrd2, Ankrd34c, Ap2m1, Apobec4, Aqp2, Atp10a, Atxn1, Avpi1, Awat2, Axin2, Bmal1, Brd1, Brdt, C15ORF26, C1ORF192,
C1ORF95, C1ql4, C1qtnf7, C2ORF88, C6ORF163, C9ORF142, Cacna1c, Cacna1g, Calcb, Camk2d, Cbln1, Cbx4, Ccdc134, Ccdc136, Ccl25, Cd3d, Cdhr4, Cdk18, Cep152, Chrna4, Chst10, Clmn, Cnga4, Cnksr3, Col12a1,
Col25a1, Col27a1, Col2a1, Colec11, Cpne7, Crb1, Creg1, Crls1, Cryba4, Ctnnd1, Cwh43, Ddah1, Cit, Drd3, Dsg3, Dsg4, Dynlt5, Ebi3, Egr4, Eml1, Eml3, Endou, Epha1, Epo, Ero1b,
Esr2, Esyt2, Ets1, Far2, Fem1c, Fhdc1, Fign, Flnb, Foxd2, Fryl, Gabra4, Gabrd, Galnt17, Gast, Gbx2, Rgs16, Gjc1, Gjd3, Gli2, Glipr2, Gnb3, Gpr12, Gpr153, Gpr4, Gpx1,
Grid2ip, Grk5, Grm1, Gss, Gtf2ird1, Hesx1, Hfm1, Hip1r, Hnrnph3, Hrh3, Hspbap1, Hydin, Iah1, Id4, Ifnb1, Igfbp5, Igsf9b, Ikbkb, Il10ra, Il20, Inpp4b, Inpp5a, Kcnc2, Kcnj12, KIAA2018,
Klf6, Klhl14, Klk7, L1cam, Lamp2, Lef1, LHFP, LOC100506944, LOC101929327, Loxl2, Lrrc46, Lrrtm1, Lrtm2, Ly6g6c, Lyrm4, Maoa, Maob, Marco, Mcub, Mef2a, Mefv, Meig1, Mgat5b, Mical2, Mitf,
Mospd2, Mrgprd, Mrpl41, Mrps28, Mtm1, Mttp, Musk, Myo5c, Nags, Nanos1, Nanos3, Ndor1, Neb, Necab1, Nfatc1, Nin, Nkd1, Npl, Nsfl1c, Ntng1, Oas2, Odad2, Ogg1, Oprm1, Or4e2,
Or4k5, Osbpl3, Osbpl5, P2ry1, Pakap, Pappa2, Pax1, Pcdh8, Pcdhgc3, Pcolce, Pcsk2, Pdp1, Phactr4, Phka2, Phlpp1, Pla2g3, Plekha7, Plekhg1, Pmvk, Pola1, Postn, Ppfibp1, Ppp1r9b, Ppp4r4, Prkcd,
Prkch, Prkg2, Prom2, Prox1, Ptpn3, Ptpn4, Pyy, Rab37, Rab3c, Rad50, Ramp3, Rasl11a, Rbfox1, Rbm27, Reg4, Reps2, Retreg1, Rhoc, Rims2, Rims3, Ripk4, Rora, Rorb, Rrad, Rreb1,
Rspo1, Rtl3, S100a13, Samd5, Scarb1, Scarf1, Sema4g, Septin10, SERPINA1, Serpinb2, Sh3d19, Shc1, Shc3, Shisa9, Shisal1, Siglecl1, Slc1a2, Slc23a2, Slc24a1, Slc29a1, Slitrk6, Smad2, Snrnp35, Snx29, Spata22,
St3gal4, Stard10, Stard6, Stx11, Sult1b1, Suv39h2, Syt6, Syt9, Tbck, Tcf7l2, Tdrd7, Tekt5, Tgds, Tgfb1, Thsd1, Timp3, Tlcd2, Tln2, Tlr9, Tmbim4, Tmem131, Tmem236, Tmem8b, Tnfsf14, Tnnt1,
Tom1, Tox, Triobp, Trit1, Trp53i13, Trpc3, Trpm6, Trpv4, Tshr, Txndc8, Vangl1, Xrra1, Xylt2, Ybey, Zap70, Zbtb7b, Zcchc3, Zdhhc22, Zfhx3, Zfp341, Zfp423, Zfp579, Zfp804a, Zic1, Zmat4,
Sp2

Down-regulated or lower (300):
Itfg1, Mcm3ap, Dlgap2, Hspa14, Fhl5, Sec24b, Omg, Prkci, Chst15, Terf2ip, Dcaf4, Ccdc63, Birc2, Vav2, Rasip1, Gpr85, Kcnv2, Timd4, Taf4b, Trim27, Tagln2, Dop1b, Ugp2, Invs, Nnmt,
Slc19a2, Tle6, Pabpc4, Ttll4, Penk, L3mbtl4, Thbd, Tmem218, Sgsh, Sv2c, Trappc2l, Aimp2, Kcna7, Cnga2, Dnajb13, Hmox2, KIAA0196, Dmbx1, Pipox, Wdr27, Slc26a6, Dcaf17, Lyzl4, Mstn, Agfg2,
Cbx3, Tbc1d1, C8ORF37, Fbxw5, Csnk2b, Ckap2l, Rps7, Adra2a, Cdk1, Cntf, Rmnd5b, Chchd1, Gfm2, Inpp5f, Cdkn2b, Ppip5k2, Camk2g, Tnfrsf12a, Tsc1, Cox16, Pin4, Alkbh5, Nufip1, Kbtbd2, Zzz3,
Pdzk1, Dnajb12, Bcl2l10, Creb3l3, Ddx59, Sgpp1, Arnt2, Slc28a2, Ihh, Entpd6, Cmtm3, Sclt1, Ubl4a, Cited1, B4galt6, Slc4a7, Pfkfb3, Stk3, Muc13, Rps12, Phf6, Tmed4, Galnt11, Nptx1, Mfsd6,
Asphd2, LOC100129361, Rnf40, Adat2, Sdhaf3, Tax1bp1, Klhl1, Ipo8, Cabp7, Dhrs7, Samd4, Dpysl4, Naa20, Rbck1, Lime1, Gle1, Kpna1, Pkig, Serpini1, Rbmx2, Zfp202, Scamp3, Zdhhc20, Efhd1, Ryr2,
Slc35b2, Gse1, KIAA1522, Plaat3, Slc26a8, Slc39a6, Lrrc61, Parm1, Pfkfb4, Mcrip2, Cd177, Melk, Kpna3, Naa10, Gmfb, Otud6b, Pou4f3, Sfxn4, Ppp2r2b, Lrrc4b, Mpp4, Megf8, Cog5, Gna15, Fundc1,
Mthfd2, C3ORF38, Slc16a4, Gnaz, Vars2, Tmem43, Lztfl1, Pcdhb14, Tpbg, Ldoc1, Tmem9b, Rps19, Socs5, Tnpo1, Ssbp2, Maml3, Tulp4, Nfyb, Slc6a15, Gcgr, Pla2g4b, Szt2, Vgll4, Mlx, Ppm1d,
M6pr, Kifc1, Glis2, Gbp5, Slc9a6, Cstf2t, Prelid3a, Rax, Mtfr1, C6ORF203, Lman2, Agtr1a, Uncx, Tnfrsf11b, Brd8, Col11a1, Il13, Bdkrb1, Nsa2, Ehd2, Soat2, Ube2v1, Prss12, Nom1, Elmod1,
Tmprss11d, Zfand2b, Brd3, Gadd45a, Rrm2b, Qpct, Nrf1, Scnn1b, C15ORF39, Scamp1, Negr1, Ulk1, Gtf2h2, Septin6, Crhr1, C18ORF54, Gpt, Dpagt1, Best2, Dok5, Tcerg1, Gmppa, Tmprss6, Traf3ip3, Scrg1, C19ORF60,
Srgap3, Gtf2e1, Arl5a, Htra1, Dnd1, Kcnc4, Syn3, Guca1a, C2ORF42, Cryba1, Cdx2, Washc1, Mlc1, Nutf2, Tnk2, Ilf2, Tor1b, Top2b, Twist2, Cldnd1, Vamp8, Retn, Smg6, Cdk2ap1, Rpp25,
Pgghg, Ptp4a2, Mms22l, Mbnl3, Ypel5, Emp2, Six1, Slc22a5, Peli3, Slc7a6os, Ablim2, Mapre1, Rhoq, Topors, E2f3, Tat, Prmt9, Slc25a46, Mpl, Svop, Zg16, Tmem143, Msrb2, Rragb, Leprot,
Slc35f5, Fgb, Adgrl2, Vkorc1l1, Hectd2, Gpr171, Ccdc126, Dpf2, Col6a1, Chrna7, Ccrl2, Slc36a4, N4bp2l1, Fst, Guca1b, Pcdh7, Trappc4, Aplnr, Tmem147, Pik3r1, Zfp770, Srpra, Csnk1g2, Cd164

Gene list: Anteromedial nucleus, dorsal part
